Organism: Homo sapiens
Source: miEAA, GO Annotations indirect mature

microRNAs (256):
hsa-miR-3192-3p, hsa-miR-519d-3p, hsa-miR-885-3p, hsa-miR-431-5p, hsa-miR-6818-5p, hsa-miR-6758-3p, hsa-miR-147a, hsa-miR-2682-5p, hsa-miR-6829-3p, hsa-miR-3153, hsa-miR-6770-5p, hsa-miR-23b-5p, hsa-miR-548l, hsa-miR-125b-1-3p, hsa-miR-106a-5p, hsa-miR-208a-5p, hsa-miR-6783-3p, hsa-miR-4713-3p, hsa-miR-124-3p, hsa-miR-573, hsa-miR-6747-3p, hsa-miR-6506-5p, hsa-miR-8055, hsa-miR-101-3p, hsa-miR-6086,
hsa-miR-5011-5p, hsa-miR-1253, hsa-miR-3140-3p, hsa-miR-302d-3p, hsa-miR-4695-3p, hsa-miR-4693-5p, hsa-miR-3666, hsa-miR-519a-3p, hsa-miR-27b-3p, hsa-miR-3691-5p, hsa-miR-33a-3p, hsa-miR-1277-5p, hsa-miR-4324, hsa-miR-5585-3p, hsa-miR-5006-3p, hsa-miR-8056, hsa-miR-455-3p, hsa-miR-9-5p, hsa-miR-34c-3p, hsa-miR-203a-3p, hsa-miR-34a-3p, hsa-miR-1185-1-3p, hsa-miR-452-5p, hsa-miR-520a-3p, hsa-miR-1910-3p,
hsa-miR-6750-5p, hsa-miR-32-5p, hsa-miR-660-3p, hsa-miR-6852-5p, hsa-miR-1185-2-3p, hsa-miR-92a-3p, hsa-miR-5584-5p, hsa-miR-130a-3p, hsa-miR-4722-3p, hsa-miR-570-3p, hsa-miR-606, hsa-miR-4485-5p, hsa-miR-34b-5p, hsa-miR-302c-3p, hsa-miR-409-3p, hsa-miR-1281, hsa-miR-495-3p, hsa-miR-100-3p, hsa-miR-216a-5p, hsa-miR-4635, hsa-miR-103a-2-5p, hsa-miR-4465, hsa-miR-1297, hsa-miR-4649-3p, hsa-miR-548n,
hsa-miR-23a-5p, hsa-miR-6777-3p, hsa-miR-208b-5p, hsa-miR-3920, hsa-miR-574-5p, hsa-miR-548az-5p, hsa-miR-92b-3p, hsa-miR-128-3p, hsa-miR-1247-3p, hsa-miR-148b-3p, hsa-miR-544b, hsa-miR-6511a-5p, hsa-miR-4279, hsa-miR-3978, hsa-miR-590-5p, hsa-miR-499a-3p, hsa-miR-4796-3p, hsa-miR-181b-5p, hsa-miR-5590-3p, hsa-miR-511-3p, hsa-miR-363-3p, hsa-miR-8062, hsa-miR-1304-3p, hsa-miR-4521, hsa-miR-301a-3p,
hsa-miR-181d-5p, hsa-miR-4752, hsa-miR-3689d, hsa-miR-4716-5p, hsa-miR-302b-5p, hsa-miR-204-5p, hsa-miR-3609, hsa-miR-6890-3p, hsa-miR-550b-3p, hsa-miR-301b-3p, hsa-miR-4452, hsa-miR-181a-5p, hsa-miR-181c-5p, hsa-miR-7151-3p, hsa-miR-6512-5p, hsa-miR-153-3p, hsa-miR-6893-5p, hsa-miR-1343-3p, hsa-miR-619-5p, hsa-miR-4316, hsa-miR-638, hsa-miR-34c-5p, hsa-miR-135a-5p, hsa-miR-25-3p, hsa-miR-196a-5p,
hsa-miR-7159-5p, hsa-miR-6832-5p, hsa-miR-8485, hsa-miR-18a-5p, hsa-miR-100-5p, hsa-miR-202-5p, hsa-miR-4772-3p, hsa-miR-1827, hsa-miR-192-5p, hsa-miR-610, hsa-miR-505-3p, hsa-miR-223-5p, hsa-miR-5692a, hsa-miR-526b-3p, hsa-miR-548c-3p, hsa-miR-1197, hsa-miR-4438, hsa-miR-3121-5p, hsa-miR-580-3p, hsa-miR-6856-5p, hsa-miR-190a-3p, hsa-miR-5688, hsa-miR-519e-5p, hsa-miR-335-5p, hsa-let-7f-2-3p,
hsa-miR-515-5p, hsa-miR-129-5p, hsa-miR-93-3p, hsa-miR-6736-3p, hsa-miR-6806-5p, hsa-miR-454-3p, hsa-miR-370-3p, hsa-miR-519c-3p, hsa-miR-377-5p, hsa-miR-450b-3p, hsa-miR-21-5p, hsa-miR-20b-5p, hsa-miR-4326, hsa-miR-373-3p, hsa-miR-6787-3p, hsa-miR-4732-5p, hsa-miR-372-3p, hsa-miR-215-5p, hsa-miR-376b-5p, hsa-miR-940, hsa-miR-6832-3p, hsa-miR-6851-5p, hsa-miR-135b-5p, hsa-miR-196b-5p, hsa-miR-6134,
hsa-miR-9500, hsa-miR-490-5p, hsa-miR-6727-3p, hsa-miR-93-5p, hsa-miR-19b-3p, hsa-miR-1276, hsa-miR-142-5p, hsa-miR-1200, hsa-miR-27a-3p, hsa-miR-7847-3p, hsa-miR-499b-3p, hsa-miR-3615, hsa-miR-7849-3p, hsa-miR-510-3p, hsa-miR-595, hsa-miR-6867-5p, hsa-miR-6791-3p, hsa-miR-548u, hsa-miR-488-3p, hsa-miR-26a-5p, hsa-miR-769-3p, hsa-miR-302d-5p, hsa-miR-551b-5p, hsa-miR-1264, hsa-miR-145-5p,
hsa-miR-139-3p, hsa-miR-582-5p, hsa-miR-130b-3p, hsa-miR-17-5p, hsa-miR-6833-5p, hsa-miR-656-3p, hsa-miR-6880-5p, hsa-miR-1237-3p, hsa-miR-548ah-5p, hsa-miR-449a, hsa-miR-8080, hsa-miR-6802-3p, hsa-miR-4676-3p, hsa-miR-6808-5p, hsa-miR-29a-5p, hsa-miR-19a-3p, hsa-miR-5701, hsa-miR-623, hsa-miR-519b-3p, hsa-miR-3065-5p, hsa-miR-6733-5p, hsa-miR-766-5p, hsa-miR-3200-5p, hsa-miR-449c-5p, hsa-miR-6079,
hsa-miR-4762-3p, hsa-miR-6513-3p, hsa-miR-4755-5p, hsa-miR-1976, hsa-miR-302f, hsa-miR-7161-5p, hsa-miR-20a-5p, hsa-miR-7162-3p, hsa-miR-6800-3p, hsa-miR-6816-3p, hsa-miR-655-3p, hsa-miR-765, hsa-miR-892c-3p, hsa-miR-34a-5p, hsa-miR-6822-5p, hsa-miR-376c-5p, hsa-miR-302b-3p, hsa-miR-3616-5p, hsa-miR-4295, hsa-miR-6742-3p, hsa-miR-211-5p, hsa-miR-7-5p, hsa-miR-106b-5p, hsa-miR-183-3p, hsa-miR-630,
hsa-miR-6739-5p, hsa-miR-449b-5p, hsa-miR-6758-5p, hsa-miR-367-3p, hsa-miR-548t-5p, hsa-miR-26b-5p

microRNA set: tricuspid valve morphogenesis (GO:0003186)
